Organism: Homo sapiens
Source: Harmonizome dataset HPO Gene-Disease Associations
Set type: phenotype
Association: gene-phenotype associations by mapping disease genes to disease phenotypes
Measurement: association by data aggregation

Genes (12):
AIRE, CARD9, CIITA, CLEC7A, EPG5, IL17F, IL17RA, IL2RG, RFX5, RFXANK, RFXAP, STAT1

Gene set: chronic mucocutaneous candidiasis
A candidiasis that refers to a heterogeneous group of disorders characterized by recurrent or persistent superficial fungal infections located_in skin, located_in mucous membrane, or located_in nail due to T-cell defects, has-agent Candida species and has_symptom scaling of skin lesions, has_symptom thickening of nails, has_symptom swollen periungal tissue, and has_symptom scarring of the scalp. (Human Disease Ontology, DOID_2058)
Link: http://compbio.charite.de/hpoweb/showterm?id=HP:0002728
